Organism: Mus musculus
Source: Gene Ontology annotations
Aspect: biological process
Evidence codes: ISO sequence orthology

Genes annotated directly (1):
- Atp7a (ATPase, copper transporting, alpha polypeptide): involved in, ISO

Further genes annotated to more specific terms (87):
Plat Insl3 Vwf F2r Ddr2 Apoh Tmem97 Ptk2 Arfgef1 Plau Serpine1 Cd24a Serpinf2 F7 Hmgb1 Cd36 Nrg1 Stk24 Igf1r Vegfb Scarf1 St3gal4 Hif1a Itgb1 Kank1
Plg Rtn4 Hras F2 Src Smoc2 Tincr Cldn13 F3 S100a9 Cpb2 F12 Reg3a Braf Reg3g Opn5 Hrg Ccn4 Mtor Foxc2 Plcg1 Enpp4 Pum2 Ntrk3 Anxa1
Nfe2l2 Fermt1 Prdx2 Grn Fkbp1b Duox2 Ptger4 Bdnf Cldn1 Emilin2 Mylk Mdk Actg1 Flna Cntf Dsc2 Adra2a Cxcr4 Hpse Thbs1 Ccl2 Fermt2 Rreb1 Ptn Tbxa2r
Xbp1 Lrp1 Duox1 Ndel1 Prkce Clec7a Cldn3 Ano6 Hbegf Cldn4 Dmtn Vtn

GO term: positive regulation of response to wounding
Any process that activates or increases the frequency, rate or extent of response to wounding.
Identifier: GO:1903036
Synonyms: positive regulation of physiological response to wounding; up regulation of physiological response to wounding; up regulation of response to wounding; up-regulation of physiological response to wounding; up-regulation of response to wounding; upregulation of physiological response to wounding
Parent terms: is a positive regulation of response to stimulus; is a regulation of response to wounding
Regulates: positively regulates response to wounding
Child terms with annotated genes: positive regulation of axon regeneration (16); positive regulation of wound healing (69); positive regulation of inflammatory response to wounding (3)
